Set: GOBP_ANTIGEN_PROCESSING_AND_PRESENTATION_OF_LIPID_ANTIGEN_VIA_MHC_CLASS_IB
Species: Homo sapiens
Database: MSigDB 2026.2.Hs, GO biological process
Description: antigen processing and presentation of lipid antigen via MHC class Ib
Exact source: GO:0048003

Members (5):
- CD1A (CD1a molecule)
- CD1B (CD1b molecule)
- CD1C (CD1c molecule)
- CD1D (CD1d molecule)
- CD1E (CD1e molecule)
